Organism: Homo sapiens
Source: miEAA, miRWalk GO mature

microRNAs (6):
hsa-miR-34a-5p, hsa-let-7e-5p, hsa-miR-940, hsa-miR-30a-5p, hsa-let-7b-5p, hsa-miR-92b-3p

microRNA set: GO0004735 pyrroline 5 carboxylate reductase activity
